Organism: Homo sapiens
Source: Enrichr library Rare Diseases AutoRIF Gene Lists
Set type: genes associated with a disease
Resource: https://amp.pharm.mssm.edu/geneshot/

Genes (107):
- ABR (ABR activator of RhoGEF and GTPase)
- ACE (angiotensin I converting enzyme)
- ADO (2-aminoethanethiol dioxygenase)
- AFP (alpha fetoprotein)
- AGA (aspartylglucosaminidase)
- AGT (angiotensinogen)
- ALDH1A2 (aldehyde dehydrogenase 1 family member A2)
- ANG (angiogenin)
- AQP5 (aquaporin 5)
- ASL (argininosuccinate lyase)
- BAD (BCL2 associated agonist of cell death)
- BAX (BCL2 associated X, apoptosis regulator)
- BCR (BCR activator of RhoGEF and GTPase)
- BMP4 (bone morphogenetic protein 4)
- BMPR2 (bone morphogenetic protein receptor type 2)
- C3 (complement C3)
- C6 (complement C6)
- CASP3 (caspase 3)
- COIL (coilin)
- CRP (C-reactive protein)
- CTRL (chymotrypsin like)
- DLL3 (delta like canonical Notch ligand 3)
- DOLK (dolichol kinase)
- EDNRA (endothelin receptor type A)
- EFNB1 (ephrin B1)
- EGF (epidermal growth factor)
- ERAS (ES cell expressed Ras)
- FBN1 (fibrillin 1)
- FEV (FEV transcription factor, ETS family member)
- FGF10 (fibroblast growth factor 10)
- FGF2 (fibroblast growth factor 2)
- FRAS1 (Fraser extracellular matrix complex subunit 1)
- FREM1 (FRAS1 related extracellular matrix 1)
- FREM2 (FRAS1 related extracellular matrix 2)
- GATA4 (GATA binding protein 4)
- GATA6 (GATA binding protein 6)
- GEM (GTP binding protein overexpressed in skeletal muscle)
- GPC3 (glypican 3)
- GPI (glucose-6-phosphate isomerase)
- HES7 (hes family bHLH transcription factor 7)
- HGF (hepatocyte growth factor)
- HLX (H2.0 like homeobox)
- HP (haptoglobin)
- ICAM1 (intercellular adhesion molecule 1)
- IGF1R (insulin like growth factor 1 receptor)
- KIT (KIT proto-oncogene, receptor tyrosine kinase)
- KY (kyphoscoliosis peptidase)
- LBR (lamin B receptor)
- LIF (LIF interleukin 6 family cytokine)
- LPA (lipoprotein(a))
- LRP2 (LDL receptor related protein 2)
- MAL (mal, T cell differentiation protein (MAL blood group))
- MARCO (macrophage receptor with collagenous structure)
- MARS1 (methionyl-tRNA synthetase 1)
- MESP2 (mesoderm posterior bHLH transcription factor 2)
- MKI67 (marker of proliferation Ki-67)
- MOS (MOS proto-oncogene, serine/threonine kinase)
- MPI (mannose phosphate isomerase)
- MPO (myeloperoxidase)
- MSC (musculin)
- MSN (moesin)
- NEB (nebulin)
- NIPBL (NIPBL cohesin loading factor)
- NKX2-1 (NK2 homeobox 1)
- NOS3 (nitric oxide synthase 3)
- NOX4 (NADPH oxidase 4)
- NR2F2 (nuclear receptor subfamily 2 group F member 2)
- PAH (phenylalanine hydroxylase)
- PAX3 (paired box 3)
- PBX1 (PBX homeobox 1)
- PCNA (proliferating cell nuclear antigen)
- PGF (placental growth factor)
- PGP (phosphoglycolate phosphatase)
- PIGN (phosphatidylinositol glycan anchor biosynthesis class N)
- PIP (prolactin induced protein)
- POLE (DNA polymerase epsilon, catalytic subunit)
- POR (cytochrome p450 oxidoreductase)
- PVR (PVR cell adhesion molecule)
- RAN (RAN, member RAS oncogene family)
- RHO (rhodopsin)
- SACS (sacsin molecular chaperone)
- SCD (stearoyl-CoA desaturase)
- SCT (secretin)
- SHH (sonic hedgehog signaling molecule)
- SLIT3 (slit guidance ligand 3)
- SMAD1 (SMAD family member 1)
- SMAD2 (SMAD family member 2)
- SMS (spermine synthase)
- SOX7 (SRY-box transcription factor 7)
- SRI (sorcin)
- STRA6 (signaling receptor and transporter of retinol STRA6)
- TBX1 (T-box transcription factor 1)
- TBX6 (T-box transcription factor 6)
- TEF (TEF transcription factor, PAR bZIP family member)
- TGFB1 (transforming growth factor beta 1)
- TNF (tumor necrosis factor)
- TRH (thyrotropin releasing hormone)
- TRIO (trio Rho guanine nucleotide exchange factor)
- TTF1 (transcription termination factor 1)
- UCHL1 (ubiquitin C-terminal hydrolase L1)
- UNG (uracil DNA glycosylase)
- VEGFA (vascular endothelial growth factor A)
- VIT (vitrin)
- WNT2 (Wnt family member 2)
- WNT7B (Wnt family member 7B)
- WT1 (WT1 transcription factor)
- ZFPM2 (zinc finger protein, FOG family member 2)

Set: Congenital diaphragmatic hernia
